Gene list: risc complex
Species: Homo sapiens
Database: Harmonizome dataset COMPARTMENTS Text-mining Protein Localization Evidence Scores
Description: A ribonucleoprotein complex that contains members of the Argonaute family of proteins, small interfering RNAs (siRNAs) or microRNAs (miRNAs), and miRNA or siRNA-complementary mRNAs, in addition to a number of accessory factors. The RISC complex is involved in posttranscriptional repression of gene expression through downregulation of translation or induction of mRNA degradation. (Gene Ontology, GO_0016442)
Set type: cellular component
Association: protein-cellular component associations from automated text-mining of biomedical literature
Measurement: association by text-mining

Genes (120):
- AGO2 (argonaute RISC catalytic component 2)
- DICER1 (dicer 1, ribonuclease III)
- AGO1 (argonaute RISC component 1)
- DROSHA (drosha ribonuclease III)
- PIWIL1 (piwi like RNA-mediated gene silencing 1)
- SND1 (staphylococcal nuclease and tudor domain containing 1)
- AGO3 (argonaute RISC catalytic component 3)
- DGCR8 (DGCR8 microprocessor complex subunit)
- MOV10 (Mov10 RNA helicase)
- GRAMD1B (GRAM domain containing 1B)
- ZNF281 (zinc finger protein 281)
- XPO5 (exportin 5)
- TARBP2 (TARBP2 subunit of RISC loading complex)
- TNRC6A (trinucleotide repeat containing adaptor 6A)
- TSN (translin)
- TSNAX (translin associated factor X)
- MIR17 (microRNA 17)
- MIR210 (microRNA 210)
- TRIM71 (tripartite motif containing 71)
- DDX6 (DEAD-box helicase 6)
- TNRC6B (trinucleotide repeat containing adaptor 6B)
- AGO4 (argonaute RISC component 4)
- TJAP1 (tight junction associated protein 1)
- RBM4B (RNA binding motif protein 4B)
- LSM1 (LSM1 homolog, mRNA degradation associated)
- MIR21 (microRNA 21)
- DDX19B (DEAD-box helicase 19B)
- XRN1 (5'-3' exoribonuclease 1)
- MIR181C (microRNA 181c)
- EIF6 (eukaryotic translation initiation factor 6)
- NSG2 (neuronal vesicle trafficking associated 2)
- DCP2 (decapping mRNA 2)
- TARBP1 (tRNA guanosine 2 -O-methyltransferase TARBP1)
- MTDH (metadherin)
- TNRC6C (trinucleotide repeat containing adaptor 6C)
- MIR184 (microRNA 184)
- GIPC2 (GIPC PDZ domain containing family member 2)
- N4BP1 (NEDD4 binding protein 1)
- CLP1 (cleavage factor polyribonucleotide kinase subunit 1)
- RBM4 (RNA binding motif protein 4)
- RNASEH2A (ribonuclease H2 subunit A)
- MRI1 (methylthioribose-1-phosphate isomerase 1)
- PRKRA (protein activator of interferon induced protein kinase EIF2AK2)
- VOPP1 (VOPP1 WW domain binding protein)
- MIR185 (microRNA 185)
- MIR191 (microRNA 191)
- MIR133B (microRNA 133b)
- DDX20 (DEAD-box helicase 20)
- GPD1L (glycerol-3-phosphate dehydrogenase 1 like)
- TOMM22 (translocase of outer mitochondrial membrane 22)
- DBR1 (debranching RNA lariats 1)
- DHX9 (DExH-box helicase 9)
- TSPAN2 (tetraspanin 2)
- ELAVL1 (ELAV like RNA binding protein 1)
- CYTL1 (cytokine like 1)
- HSP90AA1 (heat shock protein 90 alpha family class A member 1)
- MIR107 (microRNA 107)
- DHX36 (DEAH-box helicase 36)
- NKX3-1 (NK3 homeobox 1)
- PTBP3 (polypyrimidine tract binding protein 3)
- EDC4 (enhancer of mRNA decapping 4)
- HABP4 (hyaluronan binding protein 4)
- PAK6 (p21 (RAC1) activated kinase 6)
- UPF1 (UPF1 RNA helicase and ATPase)
- SNRNP200 (small nuclear ribonucleoprotein U5 subunit 200)
- DDX25 (DEAD-box helicase 25)
- PDCD10 (programmed cell death 10)
- SYT11 (synaptotagmin 11)
- LIN28B (lin-28 RNA binding posttranscriptional regulator B)
- MIR10B (microRNA 10b)
- AHSA1 (activator of HSP90 ATPase activity 1)
- TENT2 (terminal nucleotidyltransferase 2)
- DDX17 (DEAD-box helicase 17)
- CHORDC1 (cysteine and histidine rich domain containing 1)
- SMG6 (SMG6 nonsense mediated mRNA decay factor)
- PABPC1 (poly(A) binding protein cytoplasmic 1)
- SLC25A31 (solute carrier family 25 member 31)
- XRN2 (5'-3' exoribonuclease 2)
- DDX56 (DEAD-box helicase 56)
- DDX24 (DEAD-box helicase 24)
- EIF4A2 (eukaryotic translation initiation factor 4A2)
- RNASEL (ribonuclease L)
- PARN (poly(A)-specific ribonuclease)
- QKI (QKI, KH domain containing RNA binding)
- MPIG6B (megakaryocyte and platelet inhibitory receptor G6b)
- RBM14 (RNA binding motif protein 14)
- FZD5 (frizzled class receptor 5)
- FXR1 (FMR1 autosomal homolog 1)
- CCNE2 (cyclin E2)
- HPS4 (HPS4 biogenesis of lysosomal organelles complex 3 subunit 2)
- JDP2 (Jun dimerization protein 2)
- SOX4 (SRY-box transcription factor 4)
- RNMT (RNA guanine-7 methyltransferase)
- HOXA1 (homeobox A1)
- KHSRP (KH-type splicing regulatory protein)
- IL22 (interleukin 22)
- FKBP4 (FKBP prolyl isomerase 4)
- BIRC5 (baculoviral IAP repeat containing 5)
- MAPRE2 (microtubule associated protein RP/EB family member 2)
- CNOT8 (CCR4-NOT transcription complex subunit 8)
- YBX3 (Y-box binding protein 3)
- MIR145 (microRNA 145)
- EOMES (eomesodermin)
- RASGRP1 (RAS guanyl releasing protein 1)
- PTEN (phosphatase and tensin homolog)
- CDC37 (cell division cycle 37, HSP90 cochaperone)
- PPID (peptidylprolyl isomerase D)
- RECK (reversion inducing cysteine rich protein with kazal motifs)
- EIF4E (eukaryotic translation initiation factor 4E)
- LATS2 (large tumor suppressor kinase 2)
- ATXN2 (ataxin 2)
- KDM6A (lysine demethylase 6A)
- DCP1A (decapping mRNA 1A)
- PITX1 (paired like homeodomain 1)
- TOP2A (DNA topoisomerase II alpha)
- DPYD (dihydropyrimidine dehydrogenase)
- SRP19 (signal recognition particle 19)
- DDIT4 (DNA damage inducible transcript 4)
- APOBEC3G (apolipoprotein B mRNA editing enzyme catalytic subunit 3G)
- ISCU (iron-sulfur cluster assembly enzyme)
